Organism: Homo sapiens
Source: Harmonizome dataset PFOCR Pathway Figure Associations 2023
Set type: pathway

Genes (16):
- ACAT1 (acetyl-CoA acetyltransferase 1)
- ASNS (asparagine synthetase (glutamine-hydrolyzing))
- BATF (basic leucine zipper ATF-like transcription factor)
- CREB3 (cAMP responsive element binding protein 3)
- DBP (D-box binding PAR bZIP transcription factor)
- ERN1 (endoplasmic reticulum to nucleus signaling 1)
- HERPUD1 (homocysteine inducible ER protein with ubiquitin like domain 1)
- MCFD2 (multiple coagulation factor deficiency 2, ER cargo receptor complex subunit)
- MDH2 (malate dehydrogenase 2)
- MTHFD2 (methylenetetrahydrofolate dehydrogenase (NADP+ dependent) 2, methenyltetrahydrofolate cyclohydrolase)
- NFIL3 (nuclear factor, interleukin 3 regulated)
- PLAAT4 (phospholipase A and acyltransferase 4)
- SSR2 (signal sequence receptor subunit 2)
- TMBIM6 (transmembrane BAX inhibitor motif containing 6)
- VAMP3 (vesicle associated membrane protein 3)
- XBP1 (X-box binding protein 1)

Gene set: PMC2723760__F4
HERPUD1 Ingenuity Pathway Analysis illustrates interactions between indicated proteins (Pathway Figure Optical Character Recognition, )
Study: PMC2723760
Link: https://pfocr.wikipathways.org/figures/PMC2723760__F4.html
